ADAM10 (Homo sapiens): relations recorded in MSigDB transcription factor motif sets

ADAM10 has its expression controlled by CUX1; E4F1; ETS2; GTF2A1; GTF2A2; MYC; MYCN; NRF1; PAX3; SP1; TCF3.